# negative regulation of GTPase activity

Organism: Homo sapiens
Source: miEAA, miRPathDB GO Biological process mature

microRNAs (6):
- hsa-miR-1296-5p
- hsa-miR-196b-5p
- hsa-miR-31-5p
- hsa-miR-3690
- hsa-miR-3692-3p
- hsa-miR-92a-3p
